# DEXMEDETOMIDINE

Organism: Homo sapiens
Source: DSigDB
Evidence: ChEMBL activity

Targets (4):
- CYP1A2 (cytochrome P450 family 1 subfamily A member 2): AC50 158.49 nM
- CYP2C19 (cytochrome P450 family 2 subfamily C member 19): Potency 5011.9 nM; AC50 5011.87 nM
- CYP3A4 (cytochrome P450 family 3 subfamily A member 4): Potency 158.5 nM; AC50 158.49 nM
- CYP2C9 (cytochrome P450 family 2 subfamily C member 9): Potency 199.5 nM; AC50 199.53 nM
